GO term: D-lactate dehydrogenase activity
Species: Arabidopsis thaliana
Database: Gene Ontology annotations
Description: Catalysis of the reaction: (R)-lactate + A = AH(2) + pyruvate.
Identifier: GO:0047809
Synonyms: (R)-lactate dehydrogenase activity
Parent terms: is a lactate dehydrogenase activity; is a (2R)-oxo-acid reductase activity
Child terms with annotated genes: D-lactate dehydrogenase (cytochrome) activity (1); D-lactate dehydrogenase (NAD+) activity (1)
Aspect: molecular function
Evidence codes: IEA electronic annotation

Genes annotated directly (1):
- AT5G06580 (FAD-linked oxidases family protein): enables, IEA
